# microvillus membrane

Organism: Xenopus tropicalis
Source: Gene Ontology annotations
Aspect: cellular component
Evidence codes: IBA biological aspect of ancestor; IEA electronic annotation

The portion of the plasma membrane surrounding a microvillus.

Genes annotated directly (1):
- podxl (podocalyxin like): is active in, IBA

Genes annotated directly: located in, IEA (5):
prom1 cdhr2 slc7a11 prom3 prom2

Identifier: GO:0031528
Parent terms: is a cell projection membrane; part of microvillus
